# Congenital failure of fusion

Organism: Homo sapiens
Source: DisGeNET, all sources
Class: Congenital Abnormality

Score below 0.1, mostly text-mined (11):
DAG1, NFYA, PAX2, HAP1, ATP6AP2, KAT6B, ZC4H2, LRMDA, ZNF503, OSR1, IZUMO1

UMLS: C0332915
